# Vacuolar transporter chaperone complex

Organism: Homo sapiens
Source: Enrichr library Jensen COMPARTMENTS
Set type: proteins located in a subcellular compartment
Resource: http://compartments.jensenlab.org/

Genes (40):
LMNA, SHH, PDPN, FOXD1, CARD16, NR5A2, TCAP, SPX, PSMA6, RAB7A, ATP6V0A1, OSBP, TRPC3, LARS1, ATP6V0A4, SHMT1, ATP6V0A2, GDPGP1, TYMS, ZIC2, TRAPPC2B, TP63, IL4I1, BRS3, MIB2,
LRP6, OGN, NDUFS3, RAB2A, ATP2C2, PPA1, EFNB2, EPHB1, TCIRG1, FAS-AS1, RAB4A, TCOF1, CYTH1, NRCAM, ATP6V1A
